# actin filament debranching (GO:0071846)

Organism: Homo sapiens
Source: miEAA, GO Annotations indirect mature

microRNAs (46):
hsa-miR-4292, hsa-miR-4516, hsa-miR-196a-5p, hsa-miR-24-3p, hsa-miR-513b-5p, hsa-miR-34c-5p, hsa-miR-130b-3p, hsa-miR-4457, hsa-miR-34a-5p, hsa-miR-548x-5p, hsa-miR-5703, hsa-miR-30a-5p, hsa-miR-301a-3p, hsa-miR-186-5p, hsa-miR-548g-5p, hsa-miR-130a-3p, hsa-miR-301b-3p, hsa-miR-4531, hsa-miR-548au-3p, hsa-miR-1264, hsa-miR-19b-3p, hsa-miR-125b-2-3p, hsa-miR-4254, hsa-miR-548aw, hsa-miR-6499-3p,
hsa-miR-548f-5p, hsa-miR-4295, hsa-miR-4434, hsa-miR-3666, hsa-miR-19a-3p, hsa-miR-548t-5p, hsa-miR-449b-5p, hsa-miR-6868-5p, hsa-miR-548az-5p, hsa-miR-449a, hsa-miR-6507-3p, hsa-miR-7844-5p, hsa-miR-4308, hsa-miR-454-3p, hsa-miR-548aj-5p, hsa-miR-145-5p, hsa-miR-302a-5p, hsa-miR-1468-3p, hsa-miR-2114-5p, hsa-miR-6791-5p, hsa-miR-548n
